# positive regulation of cellular senescence

Organism: Macaca mulatta
Source: Gene Ontology annotations
Aspect: biological process
Evidence codes: IEA electronic annotation

Any process that activates or increases the frequency, rate or extent of cellular senescence.

Genes annotated directly: involved in, IEA (6):
B2M, ABI3, TP53, SIRT1, ARG2, PAWR

Identifier: GO:2000774
Parent terms: is a positive regulation of cellular process; is a regulation of cellular senescence
Regulates: positively regulates cellular senescence
